GO term: origin recognition complex
Species: Candida albicans SC5314
Database: Gene Ontology annotations
Description: A multisubunit complex that is located at the replication origins of a chromosome.
Identifier: GO:0000808
Synonyms: ORC; origin of replication recognition complex
Parent terms: is a protein-containing complex; part of chromosome
Child terms with annotated genes: nuclear origin of replication recognition complex (5)
Aspect: cellular component
Evidence codes: IEA electronic annotation

Genes annotated directly (3):
- ORC5: part of, IEA
- ORC2: part of, IEA
- ORC4 (origin recognition complex subunit 4): part of, IEA

Further genes annotated to more specific terms (2):
- ORC1 (origin recognition complex subunit 1)
- ORC3 (origin recognition complex subunit 3)
